Organism: Mus musculus
Source: Gene Ontology annotations
Aspect: molecular function
Evidence codes: IBA biological aspect of ancestor; IDA direct assay; IEA electronic annotation; IMP mutant phenotype; ISO sequence orthology; ISS sequence or structural similarity

Genes annotated directly (11):
- Pja2 (praja ring finger ubiquitin ligase 2): enables, ISS; IEA; ISO
- Pkia: enables, IDA (occurs in heart) PMID:9218452; IEA; IBA; ISO; 1 more
- Pkib: enables, IDA PMID:7905001; IEA; IBA
- Pkig: enables, IDA (occurs in heart) PMID:9218452; IEA; IBA; ISO
- Prkag2 (protein kinase, AMP-activated, gamma 2 non-catalytic subunit): enables, ISO
- Prkar1a (protein kinase, cAMP dependent regulatory, type I, alpha): enables, IMP (part of adenylate cyclase-activating G protein-coupled receptor signaling pathway) PMID:21356520; IMP (directly negatively regulates cAMP-dependent protein kinase activity) PMID:27803029; IBA; IEA; 2 more
- Prkar1b (protein kinase, cAMP dependent regulatory, type I beta): enables, IBA; IEA; ISO
- Prkar2a (protein kinase, cAMP dependent regulatory, type II alpha): enables, IBA; ISO
- Prkar2b (protein kinase, cAMP dependent regulatory, type II beta): enables, IBA; IEA; ISO
- Rab13 (RAB13, member RAS oncogene family): enables, IEA; ISO
- Smo (smoothened, frizzled class receptor): enables, ISO

GO term: cAMP-dependent protein kinase inhibitor activity
Binds to and stops, prevents or reduces the activity of a cAMP-dependent protein kinase.
Identifier: GO:0004862
Parent terms: is a cAMP-dependent protein kinase regulator activity; is a protein serine/threonine kinase inhibitor activity
